# Chronic myelomonocytic leukemia

Organism: Homo sapiens
Source: Orphanet rare diseases and associated genes

A rare myelodysplastic/myeloproliferative neoplasm characterized by a spectrum of clinical, hematological, and morphological features, ranging from predominantly myelodysplastic to mainly myeloproliferative in nature, with blood monocytosis (> 1G/L, constituting > 10% of circulating leukocytes). Is it often associated with blood cytopenia and/or ''proliferative features'' (increased leukocyte counts, splenomegaly), with marrow dysplasia and risk of progression to acute myeloid leukemia (AML).

Associated genes (3):
- ASXL1 (ASXL transcriptional regulator 1): candidate gene tested, (not yet assessed) PMID:31723789
- ETV6 (ETS variant transcription factor 6): part of a fusion gene, PMID:8168137 PMID:7742547
- SRSF2 (serine and arginine rich splicing factor 2): candidate gene tested, (not yet assessed) PMID:31723789

Identifier: ORPHA:98823
Parent terms: is a Myelodysplastic/myeloproliferative disease
